PMC3513309 F4
Homo sapiens, Enrichr library PFOCR Pathways 2023

Study: PMC3513309
Set type: genes read from a pathway figure of a published paper
Resource: https://pfocr.wikipathways.org/

Genes (33):
ARNT BAD BCR BTK CD28 CD4 CD80 CD86 CDC42 CSK CTLA4 CUL2 ELK1 EPO FLT3 GAB2 GATA4 GRB2 HIF1A MDM2 MTOR PDK1 RBX1 RBX1-PS STAT1
STAT2 STAT3 STAT4 STAT5A STAT5B STAT6 SYK ZAP70
